# tick infestation

Organism: Homo sapiens
Source: Harmonizome dataset DISEASES Text-mining Gene-Disease Association Evidence Scores
Set type: disease
Association: gene-disease associations from automated text-mining of biomedical literature
Measurement: association by text-mining

A parasitic ectoparasitic infectious disease that involves parasitic infestation of blood feeding ticks of the families Ixodidae and Argasidae on animals and humans. Ticks are vectors of a number diseases, including Lyme disease, Q fever, Colorado tick fever, tularemia, tick-borne relapsing fever, babesiosis, ehrlichiosis and tick-borne meningoencephalitis, as well as anaplasmosis in cattle and canine jaundice. (Human Disease Ontology, DOID_4109)

Genes (53):
LSG1 LCN9 ITGA11 MAP1B TRDN GPR83 RLN3 CDK10 DERA TUBE1 STAB2 RRAS SDF4 PARVA SIX6 CD3E REV1 EHF CTSL CST4 SERPINB1 MEGF6 GET4 KIF1B TRPV6
IFNG PLBD2 RER1 TNFRSF14 SRCIN1 CHRFAM7A IL4 TPT1 IBSP LUM TGM1 IL2 F10 PIK3C2A HPGDS HBEGF MPIG6B ANGPT1 NT5E KRT14 CDK1 PTPRC CD4 MYD88 ITGAL
ITGA4 IL5 ALB
